Disease: developmental and epileptic encephalopathy 110
Species: Homo sapiens
Database: Alliance of Genome Resources disease annotations
Description: A developmental and epileptic encephalopathy characterized by profound global developmental delay and hypotonia apparent in infancy followed by onset of seizures in the first months or years of life that has material basis in homozygous or compound heterozygous mutation in the CACNA2D1 gene on chromosome 7q21.
Identifier: DOID:0070395
Synonyms: CACNA2D1-RELATED CONDITION; DEE110; early infantile epileptic encephalopathy 110
Parent terms: is a autosomal recessive disease; is a developmental and epileptic encephalopathy
Evidence codes: IAGP association of genotype and phenotype

Associated genes (1):
- CACNA2D1 (calcium voltage-gated channel auxiliary subunit alpha2delta 1): implicated, IAGP
